Organism: Sus scrofa
Source: Gene Ontology annotations
Aspect: biological process
Evidence codes: IBA biological aspect of ancestor; IEA electronic annotation; IMP mutant phenotype; ISS sequence or structural similarity

Genes annotated directly (6):
- HSP90AA1 (heat shock protein 90 alpha family class A member 1): involved in, ISS
- IL21 (interleukin 21): involved in, IEA; ISS
- IRF3 (interferon regulatory factor 3): involved in, IEA; ISS
- POU2F2 (POU class 2 homeobox 2): involved in, ISS
- S100A6 (S100 calcium binding protein A6): involved in, IMP PMID:25480733
- VWCE (von Willebrand factor C and EGF domains): involved in, IBA; IEA

Genes annotated directly: involved in, IEA (29):
LGALS8 TGFB1 MMP12 POU2AF1 ADAR BAX IFI6 RIOK3 MAPK14 IKBKE IL12A TLR3 TLR7 NFKB1 TRIM6 CCL19 ATF2 IRF5 DDX3X FMR1 ARF1 TOMM70 IFIH1 RRP1B CHUK
IFNB1 GSDME HIF1A OAS1

GO term: cellular response to virus
Any process that results in a change in state or activity of a cell (in terms of movement, secretion, enzyme production, gene expression, etc.) as a result of a stimulus from a virus.
Identifier: GO:0098586
Parent terms: is a response to virus
